transcription cis-regulatory region binding
Danio rerio, Gene Ontology annotations

Binding to a specific sequence of DNA that is part of a regulatory region that controls transcription of that section of the DNA. The transcribed region might be described as a gene, cistron, or operon.

Identifier: GO:0000976
Synonyms: transcription regulatory region sequence-specific DNA binding
Parent terms: is a transcription regulatory region nucleic acid binding; is a sequence-specific double-stranded DNA binding
Child terms with annotated genes: RNA polymerase II transcription regulatory region sequence-specific DNA binding (667); cis-regulatory region sequence-specific DNA binding (549); RNA polymerase III transcription regulatory region sequence-specific DNA binding (5); core promoter sequence-specific DNA binding (4); RNA polymerase I transcription regulatory region sequence-specific DNA binding (3); purine-rich negative regulatory element binding (4)
Aspect: molecular function
Further genes annotated only to more specific terms: 653
Evidence codes: IBA biological aspect of ancestor; IDA direct assay; IEA electronic annotation; IGI genetic interaction; IPI physical interaction; ISS sequence or structural similarity

Genes annotated directly (23):
- klf2a (KLF transcription factor 2a): enables, IDA PMID:21849483
- mafk (MAF bZIP transcription factor K): enables, IDA PMID:24652768
- smad1 (SMAD family member 1): enables, IDA (part of regulation of DNA-templated transcription) PMID:32064309; IEA
- max (myc associated factor X): contributes to, IDA PMID:24525188
- foxh1 (forkhead box H1): enables, IDA PMID:26618989
- arid5b (AT-rich interaction domain 5B): enables, ISS; IBA
- tbxta (T-box transcription factor Ta): enables, IDA PMID:19158186
- irf3 (interferon regulatory factor 3): enables, IGI with ifnphi1 PMID:27496972; IGI with ifnphi3 PMID:27496972; IEA
- vsx1 (visual system homeobox 1 homolog, chx10-like): enables, IDA PMID:24296303; IBA
- bmal1a (basic helix-loop-helix ARNT like 1a): enables, IPI with vegfab (has input vegfab) PMID:22884368
- mef2aa (myocyte enhancer factor 2aa): enables, IDA PMID:8951797
- tbpl2 (TATA box binding protein like 2): contributes to, IPI with taf3 (has input taf3) PMID:19777587
- smad4a (SMAD family member 4a): contributes to, IDA PMID:24525188
- hif1al (hypoxia inducible factor 1 subunit alpha, like): enables, IDA PMID:24613356
- mef2ca (myocyte enhancer factor 2ca): enables, IDA PMID:8951797
- taf3 (TAF3 RNA polymerase II, TATA box binding protein (TBP)-associated facto): enables, IPI with tbpl2 (has input tbpl2) PMID:19777587
- smad5 (SMAD family member 5): enables, IDA PMID:24488494; IEA
- atmin (ATM interactor): enables, IEA; IBA
- irf7 (interferon regulatory factor 7): enables, IGI with ifnphi1 PMID:27496972; IGI with ifnphi3 PMID:27496972; IEA
- foxa2 (forkhead box A2): enables, IDA PMID:27222589
- irf1b (interferon regulatory factor 1b): enables, IGI with ifnphi1 PMID:27496972; IGI with ifnphi3 PMID:27496972; IEA
- bach1b (BACH transcriptional regulator 1b): enables, IDA PMID:24652768
- fev (FEV transcription factor, ETS family member): enables, IDA PMID:23591790

Genes annotated directly: enables, ISS (5):
carm1, rfx3, rfx6, atoh7, creb3l2

Genes annotated directly: enables, IBA (27):
arid4a, arid4b, ash2l, bahd1, gabpb2a, per1a, per2, prdm10, si:cabz01069013.3, si:ch73-347e22.4, si:dkey-154p10.3, si:dkey-30k6.5, si:dkey-33c14.6, si:dkey-89b17.4, si:dkeyp-84f3.5, zfp64, zgc:171599, zgc:77151, znf1035, znf142, znf319b, znf335, znf451, znf462, znf646,
znf827, zup1

Genes annotated directly: enables, IEA (21):
- ciarta (circadian associated repressor of transcription a)
- ciartb (circadian associated repressor of transcription b)
- irf2a (interferon regulatory factor 2a)
- irf2b (interferon regulatory factor 2b)
- irf4a (interferon regulatory factor 4a)
- irf4b (interferon regulatory factor 4b)
- irf4l (interferon regulatory factor 4 like)
- irf5 (interferon regulatory factor 5)
- irf6 (interferon regulatory factor 6)
- irf9 (interferon regulatory factor 9)
- nr1d1 (nuclear receptor subfamily 1, group d, member 1)
- nr1d2a (nuclear receptor subfamily 1, group D, member 2a)
- nr1d4a (nuclear receptor subfamily 1, group D, member 4a)
- prdm5 (PR domain containing 5)
- si:ch211-117k10.3 (si:ch211-117k10.3)
- smad2 (SMAD family member 2)
- smad9 (SMAD family member 9)
- tfcp2 (transcription factor CP2)
- tfcp2l1 (transcription factor CP2-like 1)
- tp53 (tumor protein p53)
- tp63 (tumor protein p63)

Genes annotated directly: enables, IBA; IEA (5):
- taf2 (TAF2 RNA polymerase II, TATA box binding protein (TBP)-associated factor)
- tbl1xr1a (TBL1X/Y related 1a)
- znf513b (zinc finger protein 513b)
- tbl1xr1b (TBL1X/Y related 1b)
- znf513a (zinc finger protein 513a)
